BMPR1A (bone morphogenetic protein receptor type 1A)
Homo sapiens, KEA3, prePPI library

Content: binding partners predicted by PrePPI

Interacting proteins (1089):
CASP3, PRKAA1, LIMK1, CDK8, RXRA, TAOK3, DAPK3, RIPPLY2, EVX1, DLX6, CITED2, FGFR1, RUFY3, PRKCB, NPPC, GLI2, BMPR1B, PTN, CCND1, PPP2CA, TPR, THBS1, PSMD4, RTN4, PIAS2,
TLK2, PLAUR, AMBN, CCNA2, SEMA3F, CBL, MBTPS1, GDF7, MAP4K1, EP300, STAT5A, MSX2, CER1, F2, DRD2, NFKBIA, MSX1, POU3F2, MESP1, FOXC1, ENAM, PGAP1, PCDH8, OSR2, SMAD7,
SRP72, SUN1, RANBP2, UBE2D3, TBK1, NTF4, AGGF1, TCF7L2, MAP4K5, ERBB2, KDR, YWHAH, TRIM15, TBX19, ERBB4, PTEN, ALX3, PKN2, APP, FEM1B, DICER1, PDGFRB, TRMO, GPC3, EPHB4,
SMAD6, NUP205, CD276, KIT, PIN1, CELSR2, RHOQ, EXT2, SKI, SOX17, FZD7, BMP7, ITGA6, GOPC, NKX2-3, PEX5, CTNNB1, RAD50, TSPAN17, VEGFC, PDPK1, PARD3, ZFYVE9, AIP, CSNK2A3,
HRAS, NEK1, FGFR3, RET, LNPK, INHA, CHRDL1, HIPK1, HOXD10, EIF2AK1, CDK9, NF1, IPO7, TBXT, MAPK6, HMGB2, SEMA3C, SKIL, BPNT2, NKX2-1, RBPMS, PPP1R12A, SOX6, RB1, ENPP1,
RARG, GRB2, ARHGDIA, SEMA4F, BRCA1, TXN, MATK, ZMIZ1, MAPK8IP1, MGP, PBX3, CCNYL3, LHX1, RRAS2, CSNK2A2, CRYAB, SLK, PDGFA, CEP57, CCNB1, TBX18, CLK4, THY1, VAX2, EPHB1,
HIKESHI, PTPRK, FER, TP63, SCRIB, FOXC2, TAFAZZIN, SYK, INVS, LRP2, AR, GAPVD1, JARID2, SMAD4, PRKAR2A, WWP1, VCAM1, DVL3, YES1, TIE1, RIPK1, SFRP2, OVOL1, BIN3, NCK2,
SF3B4, EYA2, P2RX7, KMT2A, TNS3, PYGO2, ULK1, MAP4K4, HOXB6, MSTN, CSNK2B, ITGB3, HMGB1, XYLT1, TNFSF14, SGPL1, KL, CD81, RPS6KA4, CDH1, NPTN, LYN, BMP15, TCF7L1, BCL6,
GDF3, NR4A3, YWHAZ, ASPN, SH3D19, HOXA5, GIPC1, MAP3K5, IPO5, PHAX, TNPO1, HES7, PIK3R1, HACD3, INHBA, SLC6A4, CNKSR3, STK38, SMAD1, TGFB1, NRP1, PTPRF, BIRC2, ID4, RAB11A,
BIRC7, ZBTB16, ZAP70, PLA2G2A, AXIN1, ARHGAP5, BCL2L11, BMP4, BIRC6, CRK, HOXD13, RPA1, RAC1, CAMK2G, XPO7, PLK1, FYTTD1, EIF2AK3, ABL1, CXXC4, SOCS3, RAB23, ANKH, SIX1, TAOK1,
RAB14, PLK4, TBX1, TNF, TBX3, STK25, VCL, INPPL1, MAP3K9, TACR1, MESD, IRAK1, COG7, HNF1B, TWIST1, PML, LAMA1, PPP1R2, FLVCR1, CSNK2A1, TTK, MESP2, UCMA, HMGB4, ACVRL1,
BCL3, RTN4R, FGF1, GIN1, MEN1, MAP2K4, WNT3A, DVL2, ROR2, INPP5D, PATZ1, BAZ1B, HSPA4, FRK, DLD, NCK1, TSC2, SMAD2, TRIB3, TLK1, DYNC2LI1, CDK5R1, PAK6, IGFBP3, BARX2,
PITX1, FN1, CDKN2B, WWOX, HOXD3, TGFBR3, NOG, SKP1, MAG, SALL1, CHD7, PEG10, LAMA5, HIPK3, CLDND1, SIX3, RBM22, CHMP1B, RAF1, ARID5B, GHR, RDH10, DAB1, CCN2, GDF2,
JAG2, MIXL1, COPB1, IKZF3, PEX13, BTRC, CDKN2C, TXNRD1, PAK3, AMH, KLF10, CSNK1G3, AAAS, BBS7, FANCC, PAK1, MAP3K1, FZD6, FNDC3A, LRP6, SATB2, FBXW4, IRS1, OR1D2, SEMA3A,
ZEB1, CUL3, SOX9, TJP1, SLC6A3, STAT5B, SUMO2, PRKD1, TFG, E4F1, LEFTY1, DKK1, HCK, TAB2, PEBP1, EOMES, GRB10, MAP3K20, DDR2, XRCC4, IHH, GZF1, GRK2, ROCK2, SMURF2,
NLK, JAK3, MAN2A1, TRAF2, CHEK1, PRKACG, PCM1, MAP4K3, TEAD1, ASB1, GDF15, BMPR2, LEF1, MSI2, MAP3K3, PLS3, BMP3, GNAS, BRAF, EMD, MLX, ITCH, ABRA, ADRB2, TLR4,
CREBBP, ZNF8, IRS2, TOB2, MPZL1, NDFIP2, KRCC1, FOXD1, HINFP, CDK6, OS9, MAP3K14, RNF6, WNK3, ENG, SOX7, GDF11, SFRP4, RHOA, FMN1, CDK5R2, EGFR, IKZF1, FGF2, SEPTIN2,
IKBKE, MDM2, CEBPA, MYLK2, TUFT1, NOTCH1, SRPK2, PGR, PIWIL2, MAPKAPK5, FST, MINPP1, PIM1, CDC42BPB, TIPARP, TP53, RPS6KA3, BUB1B, RPS6KB1, CUL1, USP15, GDNF, AIDA, LEFTY2, TLX1,
NCBP2, SPP1, HES1, SRF, ESR2, YWHAQ, GHRH, RPL23, PPP2R1A, TUT4, SF3B1, UBE2D1, TLR3, SMAD5, HOXA11, CCNE1, NGFR, ID3, ALX1, C2CD3, CLK1, LIF, RIPK2, PTPRJ, ASPH,
RB1CC1, ODAM, XRCC6, ING2, MAPK3, NEK9, APC, PRKCG, EYA1, TAB1, PARD6B, FSTL1, MLLT3, GHRHR, ARRB2, GCKR, PRKDC, XRCC5, SFRP1, HOOK3, EGF, ATOH1, SMAD9, LAMA4, SHC1,
ALMS1, CDC42BPA, IKBKB, NANOG, DISP1, HRH3, ASCL2, FRS2, MAP2K1, BCOR, USP9X, BMI1, PSEN1, ADAM17, TCAP, PSMD10, STAM2, GSK3A, CHRNB2, GRK1, HTRA1, IL6ST, PDGFRA, MRE11, CDK13,
PRKCA, EPB41L5, GRN, AMHR2, RAB5B, TGFB1I1, FBXW7, ZDHHC17, ETNK2, EGR2, DCLK1, HDAC1, CAV3, OTUB1, TCF15, TSC22D1, IBTK, APOA5, CHMP3, GDF5, MSGN1, EXT1, PSEN2, ZFYVE16, MCC,
ASCL1, RPGRIP1L, PRKAR1B, NKX6-1, DMPK, TOP2B, RUNX2, NME1, NEK7, PTK2B, MRTFB, STK39, NEDD4, DLX1, DMBX1, NEDD4L, MAN1A2, RAB27A, NPM1, RALA, HOXB1, STAT1, CRKL, TGFBR1, BTF3,
LGR4, NFKBIB, TWIST2, MASTL, LAMB3, PRP4K, ERBB3, SMO, MAPK8IP3, GSK3B, FLNA, GDF1, NUP160, INHBC, FKBP1B, NFKB1, LAMA2, ZFP42, ATF5, DAG1, PTK2, BCL9, OPRD1, FUT8, FGF9,
PCDH18, BMAL1, CDX2, JUN, ZBTB7B, KAT6A, PRKAR1A, RAD23B, FOXE1, MAP3K7, CSDE1, GALNT12, FKBP4, SRPK1, ARL13B, ATF1, ACVR1C, ATXN1, FGFR4, UBE3A, MBP, TSSK6, MECOM, MAP3K11, CDKN1C,
TERF2, AKT3, ERRFI1, TLR2, LTBP3, FOXE3, NFKBIL1, FOXF2, GLI3, KLF4, YWHAG, TEK, MAP3K10, ADNP, PBX1, LAMB1, MAP3K6, YWHAB, STK4, HSP90AA1, MMP20, IFT88, PTGER3, LTBP4, TFAP2A,
MAPK14, RIOX1, HOXA1, SNX11, PRKAR2B, HNRNPA1, PRKACB, SNX6, EPHA2, FKBP2, FGF3, ONECUT1, SPTBN1, EPHB2, NDUFS4, STK3, ZNF148, RAB8B, GJC1, DVL1, CAMK2A, HOXD12, EPHB3, LEMD3, NUDT21,
TWSG1, ALDH1A3, ILK, CEBPB, EIF2AK2, GATA6, ZNF358, NKX2-6, APOA1, TSHZ1, GFPT1, NIPBL, KALRN, PKN1, CDK2, MSH2, FLT1, INHBE, MMP12, CBLL1, GRK5, ACVR1B, CAMK1, UBE2E1, ALOX15,
TAL2, HOXA13, FGFRL1, PROP1, OLIG2, RAB18, RBPJ, RPS6KA5, BDNF, HOXA3, MIB1, CCND2, CCND3, GDF10, GSC, HEPACAM2, SOCS5, MIER1, NKX3-1, PRRX2, PRKCD, ITK, IFT52, BBS4, HSPA5,
CERT1, AKT2, FKBP3, CASK, GJA1, LIN28A, THRA, ITGB2, DYNLT1, RAN, VAV3, FOXF1, TRIB2, HOXC10, BAMBI, CD4, AXIN2, MAPK8, CD27, RAB3C, MAP3K2, YWHAE, CHUK, BLOC1S5, CD8A,
ABI1, ARAF, BCL2, PEX3, MED1, ECSIT, LTBP2, ARIH2, GAS1, GNAQ, NKX3-2, PTPN11, SLIT1, VWC2, CEP120, SFN, SRP9, COL1A1, POU5F1, PTCD2, TRIP6, NOTCH4, BCL9L, NF2, LBX1,
FYN, HSPG2, IL6R, SMAD3, GATA2, RAB3A, SOCS1, PDLIM7, AMOT, FBN1, STAT3, HIPK2, CDON, SMURF1, FKBP9, ARX, LMNA, VAV2, MAFF, NTRK3, HHEX, DOCK7, F2R, BMP5, KAT2A,
PRKCQ, NKX2-8, GDF6, DLL3, AOPEP, MNX1, DIPK1A, PKDCC, MAST2, ZMYND11, CLTC, FOS, PRDM16, CSNK1E, MEIS1, RELA, CRTAM, AKAP5, RAB26, NOTCH2, HOXD11, FGF4, CADM1, POU1F1, HOXD9,
TAP2, RYK, TRIM28, HOXC11, DYRK1B, MYC, HOXD8, POFUT1, STRADB, GABPA, CDC27, MAPK1, CREB3L2, GRSF1, AKTIP, SIN3A, TGFA, FOXA2, DYRK1A, RNF2, PHB2, RASA1, PLEKHA1, HNF1A, G3BP2,
CTSV, JAK1, DAB2, FKBP1A, PCSK5, FAF1, TGFBR2, STK36, NKX2-2, CCNYL1, AMELX, SOST, PTCH1, JUP, RERE, FKBP5, DDR1, REST, MEOX2, HTT, STK11, MYLK, ZNF675, DLX5, PTPRG,
MTOR, TBCK, PRKCZ, EPHA4, RPS6KC1, PRKX, PRKCI, CREB1, ANXA7, CTNNBIP1, PRDX1, CDK5, SIRT1, GFI1, CCNT1, ALX4, PAX9, FZD1, ATP1B1, LDB1, PTGES3, PRKD3, NTN1, PPHLN1, HDAC4,
BBS2, BMPER, AMTN, PRRX1, CYLD, IGSF1, VEGFA, NELL1, TGFBRAP1, NFE2L2, CCNG1, RNF10, CNST, IL6, STRADA, CDK1, GSX2, TCL1A, OTP, CAV1, ATP7A, ACVR1, SRC, TGFB3, HMGB3,
GDF9, ATM, AURKA, CDC7, ID2, CAMK2D, RPS6KB2, ATP2A2, KAZN, ROBO1, CCNY, XPA, FURIN, TTBK2, HOXB2, STK38L, MAPK9, BMP10, MCL1, LATS1, ATR, ARFIP1, PAX1, NUP133, BMP6,
NBN, KHDRBS1, NPR2, BMP8B, KPNA5, RPS6, CXADR, CDK17, ZNF22, PLA2G4A, EZR, GPNMB, NSD1, WWTR1, SLC11A1, LCK, INSR, TLR7, BMX, GSX1, PAFAH1B1, CDKL2, PTGS2, SEC61B, ADAMTS1,
BMPR1A, EVC, ITGB1, WNT6, FZD3, PCDH9, MIF, NAP1L1, PLK2, TPM1, TRPS1, SUPT20H, TLX2, ROCK1, NHERF1, MNAT1, PRKACA, GAB2, SOX2, SUMO1, TRAF6, TEAD4, IL1B, SPRY2, MAP2K5,
NR0B1, JUND, NEK6, ZEB2, FGF10, KPNB1, RARB, IGF1R, TRIM33, BTK, WEE1, TTN, UACA, AKT1, RPS6KA6, ADIPOQ, NEK4, INHBB, FOXA1, MAP3K21, OXSR1, MAP3K4, ACVR2B, FGFR2, PRKCE,
GLI1, TGFB2, OXT, VAX1, CTCF, YY1, CFTR, B4GALT1, ESRRA, HOXA2, CILK1, WNT7A, BARD1, LAMC1, CSNK1A1, RAX, LAMA3, BMP2, CCL2, PAK2, ELAVL1, NRAS, ITGA4, ACVR2A, FGF7,
HDAC2, DMD, STUB1, KRAS, BMP8A, ESR1, ZNF189, MDFI, ACHE, OMG, COL2A1, HNRNPA2B1, CALR, HDAC7, SEC61A1, LIG4, TNK2, HSP90AB1, STK26, POLA2, CDK4, GINM1, HOXC8, ROR1, BSG,
LRRK2, IGF1, UHMK1, PIK3R4, NRIP1, MYF6, ITGA8, JAK2, SP1, WNT5A, BRCA2, NCOR2, NODAL, CSNK1D
